# D1 dopamine receptor binding

Organism: Xenopus tropicalis
Source: Gene Ontology annotations
Aspect: molecular function
Evidence codes: IBA biological aspect of ancestor; IEA electronic annotation

Binding to a D1 dopamine receptor.

Genes annotated directly (2):
- vps35 (VPS35 retromer complex component): enables, IEA
- arrb2 (arrestin beta 2): enables, IBA

Identifier: GO:0031748
Synonyms: D1A dopamine receptor binding
Parent terms: is a dopamine receptor binding
